# CSNK1A1L

Organism: Homo sapiens
Source: Harmonizome dataset KEA Substrates of Kinases
Set type: kinase
Association: substrate-kinase associations from low-throughput or high-throughput phosphoproteomics data
Measurement: association by data aggregation

casein kinase 1, alpha 1-like.  (NCBI Entrez Gene Database, 122011)

Genes (11):
YWHAQ, CTNNB1, APC, CDK5, NFATC3, SLC18A2, CSNK1E, NFAT5, TP53, BID, PSEN2

Link: http://www.ncbi.nlm.nih.gov/gene/122011
